Organism: Arabidopsis thaliana
Source: Gene Ontology annotations
Aspect: biological process
Evidence codes: IBA biological aspect of ancestor; IDA direct assay; IEA electronic annotation; IGI genetic interaction; IMP mutant phenotype; ISS sequence or structural similarity; TAS traceable author statement

Genes annotated directly (28):
- AT1G05250 (Peroxidase superfamily protein): acts upstream of or within, IMP PMID:23551275
- AT1G08340 (Rho GTPase activating protein with PAK-box/P21-Rho-binding domain-containing protein): involved in, IBA
- AT1G64760 (O-Glycosyl hydrolases family 17 protein): acts upstream of or within, IMP PMID:28507000
- AT2G41480 (peroxidase superfamily protein): acts upstream of or within, IMP PMID:23551275
- AT3G11490 (rac GTPase activating protein): acts upstream of or within, IGI with ROPGAP3 PMID:30069009; IMP PMID:30069009 | involved in, IBA
- AT3G49720 (uncharacterized protein): involved in, IMP PMID:27208234; IEA
- AT4G32460 (choice-of-anchor C domain protein, putative (Protein of unknown function, DUF642)): involved in, IMP PMID:25442819
- AT59 (Pectate lyase family protein): acts upstream of or within, TAS PMID:9278171
- AT5G04310 (Pectin lyase-like superfamily protein): acts upstream of or within, IMP PMID:34109391
- AT5G06610 (lipase (DUF620)): acts upstream of or within, IGI with AT1G27690 PMID:30692538
- AT5G11420 (transmembrane protein, putative (Protein of unknown function, DUF642)): involved in, IMP PMID:25442819
- AT5G22400 (Rho GTPase activating protein with PAK-box/P21-Rho-binding domain-containing protein): involved in, IBA
- AT5G44585 (uncharacterized protein): acts upstream of negative effect, IDA PMID:35639812
- CGR3 (uncharacterized protein): involved in, IMP PMID:27208234; IEA
- COBL2 (COBRA-like protein 2 precursor): acts upstream of or within, IMP PMID:25583925
- DGL1 (dolichyl-diphosphooligosaccharide-protein glycosyltransferase 48kDa subunit family protein): acts upstream of or within, IMP PMID:15860005
- ER: involved in, IMP PMID:19589071
- FEI1 (Leucine-rich repeat protein kinase family protein): acts upstream of or within, IMP PMID:19017745 | involved in, IBA; IEA
- FEI2 (Leucine-rich repeat protein kinase family protein): acts upstream of or within, IMP PMID:19017745 | involved in, IEA
- MYB87 (myb domain protein 87): involved in, IMP PMID:24563287
- PRP2 (proline-rich protein 2): acts upstream of or within, ISS PMID:10594096
- RAC10 (RAC-like 10): acts upstream of or within, IMP PMID:22984069
- RIP3 (ROP interactive partner 4): acts upstream of or within, IDA PMID:22984069
- ROPGAP3 (Rho GTPase activating protein with PAK-box/P21-Rho-binding domain-containing protein): acts upstream of or within, IMP PMID:22984069; IGI with AT3G11490 PMID:30069009 | involved in, IBA
- ROPGEF4 (RHO guanyl-nucleotide exchange factor 4): acts upstream of or within, IMP PMID:22984069; IGI with ROPGEF7 PMID:30069009; IMP PMID:30069009
- ROPGEF7 (RHO guanyl-nucleotide exchange factor 7): acts upstream of or within, IGI with ROPGEF4 PMID:30069009; IMP PMID:30069009
- TCH4 (Xyloglucan endotransglucosylase/hydrolase family protein): acts upstream of or within, TAS PMID:9414546
- VTI13 (vesicle transport V-snare 13): acts upstream of or within, IMP PMID:24737717

Genes annotated directly: involved in, IEA (41):
CSI1, HRGP1, EXPA9, EXPA7, EXPA8, AT2G43150, EXPA23, EXT13, EXPA6, EXPA12, AT1G23720, AT4G08410, EXPA14, EXPA24, EXPA16, EXT6, EXPA5, EXT4, EXP26, AT3G54580, EXPA4, EXT12, EXPA21, EXPA11, AT5G06630,
EXPA25, AT4G08400, EXPA22, EXPA10, EXPA20, EXPA2, EXPA15, EXP3, EXPA13, EXT10, AT1G77460, EXPA18, EXPA1, EXPA17, AT3G28550, EXT3

Further genes annotated to more specific terms (151):
ADPG1, ANL2, AT1G14890, AT1G27930, AT1G28240, AT1G44120, AT1G48100, AT1G54620, AT1G56100, AT1G62760, AT1G62770, AT1G67330, AT1G70720, AT2G01610, AT2G04060, AT2G16385, AT2G16730, AT2G18840, AT2G20650, AT2G31425, AT2G32580, AT2G41770, AT2G47340, AT2G47670, AT3G05741,
AT3G12880, AT3G12977, AT3G17130, AT3G17152, AT3G17225, AT3G26370, AT3G26610, AT3G36659, AT3G47380, AT3G50990, AT3G57280, AT3G57420, AT3G62820, AT4G00872, AT4G15750, AT4G25250, AT4G25260, AT4G28370, AT4G30260, AT4G34600, AT5G06700, AT5G14650, AT5G15740, AT5G20740, AT5G38610,
AT5G46980, AT5G46990, AT5G51520, AT5G62340, AT5G62350, AT5G62360, AT5G66240, AtkdsA1, ATKDSA2, AVP1, BGAL1, BGAL10, BGAL11, BGAL12, BGAL14, BGAL15, BGAL16, BGAL2, BGAL3, BGAL4, BGAL5, BGAL7, BGAL8, BGAL9, C/VIF1,
C/VIF2, COB, COBL1, COBL5, COBL6, COBL7, COBL8, eEF-1Bb1, EPC1, EPR1, EXLA1, EXLA2, EXLA3, EXLB1, EXPB1, EXPB2, EXPB3, EXPB4, EXPB5, EXPB6, FRA1, GASA6, GATL5, GATL6, GATL7,
GAUT1, GAUT10, GAUT11, GAUT13, GAUT14, GAUT2, GH9B18, GSO1, GSO2, HDG11, HDG2, IRX14, IRX3, IRX6, JP630, KOB1, LUH, MAN7, MGP4, MSR1, MSR2, MUM2, NAC025, PG2, PGAZAT,
PIP5K4, PIP5K5, PME1, PPa2, PRL1, QRT2, QUA1, QUA3, RAB6A, RGXT1, RGXT2, RGXT3, RIC1, RIC4, RWP1, SHV2, SLP2, SYP61, TBL3, TBL37, TSD2, UGD2, UGD3, UNE11, XTH24,
XTH33

GO term: plant-type cell wall organization
A process that results in the assembly and arrangement of constituent parts of the cellulose and pectin-containing cell wall, or in the disassembly of the cellulose and pectin-containing cell wall. This process is carried out at the cellular level. An example of this process is found in Arabidopsis thaliana.
Identifier: GO:0009664
Synonyms: plant-type cell wall organisation
Parent terms: is a cell wall organization; is a plant-type cell wall organization or biogenesis
Child terms with annotated genes: plant-type cell wall modification (117); plant-type cell wall cellulose metabolic process (20); cell wall pectin metabolic process (30); plant-type cell wall assembly (21)
